# FOXA2 (forkhead box A2) (part 1 of 11)

Organism: Homo sapiens
Source: UniBind robust binding sites
Method: ChIP-seq peaks with a well-placed motif match, within 1000 bases of a transcription start site; from most of the collection's experiments

Genes with a site, most supported first (25455):
TGIF1, ENSG00000231170, TRIB1, RNF213, WDR48, SCN11A, CAMLG, HIBADH, ENSG00000244619, ATF6, ATF6-DT, ALDH6A1, LIN52, TDP1, DUSP11, LINC01275, AL161937.1, HACL1, BTD, KIF9, KLHL18, ECT2, PIK3CA, ETV5, HBP1,
TBL1X, NKAP, ENSG00000282933, TPRG1L, AL513320.1, TXNIP, ARID5B, ENSG00000255007, DUSP6, BLTP3B, EAPP, EFL1, SAXO2, ENSG00000278987, HERPUD1, PER1, ZNF585A, PPP1R15A, PIH1D1, PLEKHM3, CBFA2T2, ENSG00000287886, FOXP1, LINC02945, ING2-DT,
FOXP2, CALD1, ZNF282, RPL34P18, SLC45A4, EXOSC2, DUSP10, PI4K2A, MACROD1, TMEM123, RNF26, BAZ2A, TBX3, ENSG00000279283, C1QTNF9, EMC8, COX4I1, EZH1, DHX40, ZSWIM4, ARRDC2, TBC1D17, AKT1S1, YIPF4, TACR1-AS1,
CPOX, XRN1, SH3D19, LOC646012, RICTOR, FCHO2, AL136361.1, VNN3P, CITED2, FBXL18, ZNF3, SPIDR, PCMTD1, ENSG00000228801, PNPLA7, GBP3, BCAR3, TMEM167B, TMEM167B-DT, LOC128071544, ANP32E, PHYH, CPEB3, MARCHF5, FAM53B,
ATG2A, P2RY6, EXPH5, FGD4, TBC1D15, ENSG00000245904, BTG1, PLA2G1B, DLEU2, ENSG00000256221, AL138995.1, ENSG00000288928, TFAP4, MAZ, AC009133.4, LOC388282, NR1D1, BRCA1, NBR1, AKAP1, AKAP1-DT, ENSG00000290039, XAB2, PET100, ENSG00000268400,
TMEM127, FIGN, CEBPB-AS1, ITGB5, NOP14, GRK4, ENSG00000290817, FAM13A, MAML3, PDE4D, PJA2, TGFBI, CDC25C, FAXDC2, RPL7L1, FIS1, RNY3, WRN, PURG, CTSL, EPS15-AS1, SORT1, BPNT1, KIAA1217, HNRNPF,
EIF4EBP2, ANKRD1, ENSG00000232805, OLMALINC, ENSG00000289301, TSPAN4, AC008121.2, KRT8, KRT18, MDM2, PELI2, CTDSPL2, ENSG00000245750, ARIH1, ENSG00000261423, NR2F2-AS1, RMI2, LOC105371083, TRADD, FBXL8, PSMD7-DT, PSMD7, ENSG00000166848, TNFAIP1, IFT20,
ENSG00000267340, ENSG00000267002, HEXIM1, AC142472.1, UBALD2, ENSG00000278999, MSH2, AC062037.3, SLC35H1, LOC124904917, PCNT, RBFOX2, APOL2, ENSG00000231711, MTMR14, RSRC1, PIK3CA-DT, RHOH, ENSG00000287534, CEP135, SELENOP, LOC101928505, SMIM15, ENSG00000251279, ENSG00000272081,
JADE2, ENSG00000120709, DUSP22, ABT1, SBDS, FDFT1, NDUFAF6, CCNE2, KLF9, HTATSF1, ENSG00000233203, JAK1, ENSG00000288804, DBT, DCAF8, DCAF8-DT, NEK7, ENSG00000228288, AC098934.4, GOLT1A, KCTD3, LNCATV, LGALS8, AL390294.1, DHTKD1,
ENSG00000289834, USP54, FRAT1, CFAP43, STARD10, AC087239.1, ENSG00000289928, LINC02985, SPART-AS1, ENSG00000236053, AC243965.2, LRP10, SDR39U1, ENSG00000258744, TIMM9, KIAA0586, TRMT61A, ENSG00000260285, RPS27L, HYKK, ISG20, POLR3E, ENSG00000261047, ENSG00000260851, ENSG00000264488,
BCAS3, ABCA5, ENSG00000262001, DTNA, ENSG00000273654, ZNF585B, AKT2, RASGRP3, ENSG00000285925, MAP4K3, AC010733.2, KANSL3, LMAN2L, EPC2, TTC21B, ASNSD1, ASDURF, ENSG00000286165, CTDSP1, CNPPD1, RETREG2, ENSG00000290093, ENSG00000286311, ENSG00000226580, C21orf58,
BCL2L13, TNRC6B, ENSG00000261202, ENSG00000223791, TIPARP, CHIC2, ENSG00000283156, G3BP2, PRMT9, MAST4, CDKL3, UBE2B, ENSG00000273345, LINC01411, ENSG00000287265, H2BC11, H2AC11, ATP6V0CP3, DST, LINC02518, ZBTB2, YAE1-DT, YAE1, CREB3L2-AS1, ENSG00000288985,
ZDHHC2, ZNF395, OSR2, AC016877.3, PCAT2, UBQLN1-AS1, UBQLN1, ZNF182, SPACA5, TMCO4, WASF2, ZNF362, TMEM59, LOC101926907, NFIA, BTBD8, ENSG00000230287, HIPK1-AS1, HIPK1, HJV, ZNF687, ZNF687-AS1, RABGAP1L, RPL23AP23, FAM107B,
ACBD5, MARCHF8, ANK3, AL592430.2, TAF10, AP003064.2, INTS5, LINC02724, C11orf24, LOC105369363, CREBL2, KRAS, NEMP1, ZDHHC17, RNU4-1, SPART, KLF5, ABHD4, LOC105370777, RPL4, SMAD3, UBL7, UBL7-DT, RNU7-195P, ZNF688,
AC002310.2, SLC7A6, RPH3AL, ENSG00000262294, ENSG00000279199, DHX8, ENSG00000263293, SUPT4H1, RALBP1, TCF4, TIMM13, CCDC159, GDF15, MIR3189, GRAMD1A, POLR2I, ENSG00000279504, CIC, RRAS, ENSG00000291131, ZNF17, AC092839.2, PPP4R3B, RIF1, KLF7,
MIR7845, NRSN2-AS1, SHLD1, TP53INP2, SERINC3, SNORD12, ENSG00000277967, TGFBR2, ENSG00000206417, NAALADL2, CPEB2, CPEB2-DT, AASDH, ENSG00000269921, AC009570.1, MANBA, OSTC, ENSG00000251526, HMGB2, MARCHF6, THBS4-AS1, NR2F1, CHD1, LOC100289230, ENSG00000250678,
RBM22, TNIP1, ATP6V0E1, RNF44, H4C3, SRF, TBX18, ENSG00000244167, LOC105375170, MCM7, CBLL1, CBLL1-AS1, TMEM140, CSGALNACT1-AS1, NINJ1, ENSG00000101883, NKAPP1, CUL4B, ENOX2, RERE, RCAN3, LOC130932201, CMPK1, AL035411.3, PIGK,
ENSG00000289212, ENSG00000267561, BCAS2, CHTOP, TOR1AIP1, GS1-204I12.4, COMMD3, COMMD3-BMI1, DNAJC12, DNAJB12, PRXL2A, FRAT2, ENSG00000225850, RRP12, AL355490.2, HPS6, NR1H3, ACP2, CELF1, TKFC, DDB1, FCHSD2, IFT46, LINC02366, ENSG00000273015,
SLC38A2, RAPGEF3, SLC48A1, NAB2, PHLDA1, ENSG00000257839, CRADD, RNU4-2, HMGB1, CAB39L, ENSG00000176124, ENSG00000276089, AL137060.3, INTS6, TPP2, HSP90AA1, WDR20, MOK, SLC12A6, EHD4-AS1, NEDD4, ZWILCH, NR2F2, DYNLRB2, ENSG00000259867,
MINK1, PSMD3, SEC14L1, TK1, AFMID, ENSG00000289867, NEDD4L, ZNF532, MED16, RNU6-9, JUNB, LSM4, COPE, DDX49, ZNF233, PPP1R13L, POLR1G, ZNF616, PTPRH, GTF3C2, GTF3C2-AS2, SPAST, ZFP36L2, LINC01126, PAIP2B,
SUCLG1, ENSG00000289076, INSIG2, NCKAP5, AC019197.1, ATF2, MIR933, AC096649.1, OSBPL6, ALS2, BFSP1, Y_RNA, CMTM6, LRRFIP2, PCNP, ZNF148, ENSG00000289324, ENSG00000289385, YTHDC1, RNU6-784P, RUFY3, ARHGAP24, LOC101927259, CLGN, SMAD1,
ENSG00000288728, MARCHF6-DT, LOC124900957, DAB2, ENSG00000289699, RHOBTB3, AC009126.1, LNPEP, PAM, USP49, SCAT8, CD109, CD109-AS1, LINC01013, STX7, MIR1273C, EIF2AK1, ENSG00000290729, SRI, PRKRIP1, ENSG00000242154, UBE3C, TRMT9B, ZBTB10, ENSG00000270682,
NACA4P, ATAD2, ZNF250, RIGI, B4GALT1-AS1, TLE4, SH3KBP1, ZFX, RBM41, FAAP20, RNU5E-4P, FAM131C, FOXJ3, TESK2, ENSG00000288208, ENSG00000237352, FOXD3, FOXD3-AS1, ENSG00000271853, AL162258.2, SLC39A1, CREB3L4, MIR9-1HG, HDGF, HMCN1,
PLXNA2, ENSG00000238085, LINC02774, OTUD1, AL512603.2, ERCC6, PSAP, AC063962.1, RNA5SP321, OGA, KCNIP2-AS1, TCF7L2, AC107884.2, LPXN, LINC02739, ENSG00000255139, CTSF, CDK2AP2, ENSG00000289343, LAMTOR1, ARAP1, DLG2, ZW10, DCPS, SNX19,
LINC02371, PEX5, AC018653.1, AC004241.4, ASB8, NEDD1, MPHOSPH9, MTRFR, COG3, SETDB2, ENSG00000275559, AL353660.1, DMAC2L, PAPLN, AL049775.3, RPS6KA5, ATOSA, ENSG00000287500, RNU5B-1, ISL2, UBALD1, ASPA, CD68, CNTROB, AURKB,
DHRS7B, TMEM98, ERBB2, ETV4, HEXIM2, ENSG00000224505, ENSG00000289587, LLGL2, PHLPP1, ENSG00000266256, TRIP10, GPR108, ELOF1, ASF1B, ADGRL1-AS1, AP1M1, AC020911.3, FUZ, KMT5C, AC020922.4, TRAPPC12, ADI1, SNORA80B, ODC1, LINC01913,
TIA1, KDM3A, AC092675.1, PKP4-AS1, ITPRID2, PIKFYVE, SOX12, ENSG00000252096, TOMM34, LINC01270, NFATC2, PPDPF, MIR99AHG, AP001442.1, Z95114.4, MIR1249, CLASP2, LRRC2, ARIH2, ARIH2OS, MITF, LINC00636, ZBTB20, ZBTB20-AS4, COX17,
FNDC3B, MAP3K13, MB21D2, TNK2, CXCL8, HELQ, MRPS18C, MGST2, AC080078.1, TMEM154, MTNR1A, ENSG00000272297, POLK, LOC105379158, PCBD2, ENSG00000279799, RUFY1, SQSTM1, DEK, BTN3A2, LOC105374988, PRR3, GNL1, CENPQ, MMUT,
PHF3, MIR30A, PKIB, KIAA0408, PDE7B-AS1, ENSG00000227014, TSC22D4, TBXAS1, SH2D4A, INTS9, HMBOX1, SGK3, SLEAR, LURAP1L-AS1, FOCAD-AS1, KLHL15, FMR1, FMR1-AS1, ENSG00000274086, FUNDC2, GNB1, KAZN, TMEM39B, AC099795.1, OMA1,
PTBP2, STRIP1, LOC105378895, DENND2C, DNM3, AC104461.1, SNRPE, EPRS1, LOC102723834, AL355472.3, MANCR, MKX, SLC29A3, IFIT2, PRDX3, TALDO1, AC091564.6, WEE1, EHF, ZFP91, ENSG00000255073, LINC02733, TRPC6, KIAA1191P2, DDX10,
RAD52, AC004803.1, FOXM1, RHNO1, AC022509.4, MRPS35, ENSG00000256377, DENND5B, ENSG00000279875, LINC02410, SH2B3, ENSG00000229609, SLITRK6, GPR183, RNF212B, NRL, DCAF11, ENSG00000289903, LOC112268136, MIA2, ARID4A, ENSG00000289208, GPR176, PIF1, PKM,
RN7SL346P, TM2D3, ENSG00000289028, AC027682.4, TAT-AS1, MBTPS1, ENSG00000260018, MPDU1, MPDU1-AS1, LOC124904154, H3-3B, AP002478.2, NDUFV2, RIOK3, LINC02958, AC090206.1, LOC105372126, VPS4B, STK11, ENSG00000290068, ZNF559, ZNF559-ZNF177, AC018761.3, STX10, IER2,
MRPL34, ENSG00000224579, ZSCAN5A, AC013267.2, GCKR, VIT, SPRED2, AC007403.1, VAMP5, CNNM3, ENSG00000289135, LOC105373514, LIMS1, ZC3H6, AMMECR1L, ENSG00000279876, RNU6-107P, RIPOR3-AS1, ATP9A, MIR4756, ENSG00000289322, CSNK1E, VILL, HESX1, EIF4E3,
B4GALT4, POLQ, RAB7A, RPL32P3, ENSG00000278234, ENSG00000283219, ADGRA3, LINC02473, USO1, CNOT6L, MAPK10, RNU6-431P, ZGRF1, LINC01091, FAT4, ETFDH, C4orf46, TMEM192, MRPL36, MYO10, DNAJC21, ENSG00000250629, LINC02057, TRIM23, TRAPPC13,
SHLD3, TNPO1, ENSG00000249085, JMY, AC026726.1, FBXL17, ENSG00000286503, MAN2A1, CTNNA1, ENSG00000289970, LOC105377730, MIR4638, MYLK4, ENSG00000290055, SPDEF, ENSG00000285446, LOC124901391, SMPDL3A, ECHDC1, AL355297.2, MIR4466, SYNJ2, TAS2R2, ENSG00000188185, MAGI2,
RPL7P30, RNU6-532P, ENSG00000289434, DLC1, XPO7, AC067838.1, TTI2, SNORD13, TCEA1, STAU2-AS1, ZFHX4, DECR1, TRIQK, MED30, ENSG00000253438, CYRIB, PTK2, SMARCA2, RFX3, ENSG00000227383, KIF24, RUSC2, ENSG00000289159, ZNF484, PTCH1,
LRRC37A5P, DNAJC25, TSC1, ASB9, ZFX-AS1, ERRFI1, RCC2, ENSG00000290096, ZBTB40, TRNAU1AP, BSDC1, ATP6V0B, ENSG00000285649, OOSP1P1, ENSG00000284882, AC092807.1, LMO4, KCND3, PPOX, ENSG00000290115, CFAP126, ENSG00000288670, ENSG00000259788, Metazoa_SRP, RABGAP1L-AS1,
MRPS14, FBXO28, ENSG00000272195, MTPAP, BMS1P4-AGAP5, GLUD1P3, BMS1P4, ENSG00000290737, IFIT3, RPP30, SFXN3, PDZD7, AMPD3, PIK3C2A, PAX6, ANAPC15, RPS3, SNORD15A, ENSG00000256972, AP000465.1, RNF214, FERRY3, RAD51AP1, EPS8, CCDC91,
PRICKLE1, TMBIM6, AC010201.1, ENSG00000257725, RNU4-41P, SIRT4, KDM2B, ENSG00000256742, LNX2, SRP54, ENSG00000258704, MIA2-AS1, KLHDC2, AL163953.1, MIR4708, ENSG00000259687, AL049775.2, TYRO3, ENSG00000259838, ENSG00000273674, AP4E1, SNORA24B, DENND4A, SIN3A, MFGE8,
TELO2, ZNF174, ZSCAN32, GLYR1, UBN1, EEF2K, FTO, DDX19B, ENSG00000260537, AC009097.3, SNORD118, ENSG00000289453, RPS7P1, RFFL, ENSG00000279602, CCDC43, ENSG00000279879, WNT3, AC005920.3, VEZF1, ENSG00000280233, ENSG00000227036, HID1, AC087749.2, ENSG00000267737,
NDUFV2-AS1, TAF4B, HDHD2, SMAD2, ALPK2, NDUFA11, ENSG00000267314, ENSG00000267740, ENSG00000167807, FDX2, ILF3, LDLR, TPM4, ZNF383, ENSG00000288919, RTN2, FTL, MBOAT7, TSEN34, SOS1, USP34, USP34-DT, TSN, PLEKHB2, SMPD4BP,
MZT2A, TANK, ENSG00000224467, GALNT3, DHRS9, ORMDL1, SDCBP2, STK35, EIF2S2, CDC42P1, APP, CBR3-AS1, LOC124900476, NR1D2, HYAL3, NAA80, APPL1, RMP64, NEPRO-AS1, TFDP2, RPL21P42, KCNMB3, DCUN1D1, XXYLT1, WDR19,
ENSG00000249207, ENSG00000205794, TXK, PLAC8, UBE2D3, SGMS2, LARP7, PGRMC2, NOCT, ELF2, LINC02230, BTF3, HMGCR, AC008897.2, CERT1, RGMB, PITX1-AS1, CTNNA1-AS1, PAIP2, CD14, ENSG00000285605, ADRB2, PANK3, CNOT6, GCNT2,
AL445430.2, CDKAL1, H2BC5, ENSG00000289117, PPT2, PPT2-EGFL8, LOC100507547, ENSG00000285085, PFDN6, WDR46, MIR6834, ENSG00000237947, LMBRD1, PRDM1, EPB41L2, ENSG00000280155, ENSG00000290029, UST, RAET1E, CNKSR3, LOC101928868, AL627422.2, TBP, ENSG00000253552, LINC00957,
ENSG00000285596, ENSG00000290758, AC003988.1, RN7SKP54, ENSG00000004866, ENSG00000273297, ENSG00000286171, AC073140.2, ENSG00000253695, PINX1, PRKDC, MCM4, UBR5, ENSG00000275905, ENSG00000253819, UHRF2, MLLT3, NUDT2, ZBTB5, RFK, TOR2A, GFI1B, ENSG00000289570, ZNF81, STAG2,
DKC1, RNA5SP40, PIK3CD, RCC1, AL354919.1, MIR6732, AC096536.3, ENSG00000240520, CLCA4-AS1, CDC14A, INKA2, INKA2-AS1, PDZK1, CIART, ENSG00000289041, ENSG00000203761, RN7SL466P, XPR1, ASCL5, ENSG00000288925, ENSG00000228437, IBA57, RAB4A, RAB4A-AS1, MTR,
ZMYND11, SKIDA1, MLLT10, AL358780.1, ENSG00000213025, ZSWIM8, PLCE1, NT5C2, ENSG00000230593, LINC02709, TSG101, ENSG00000289499, ENSG00000281880, ENSG00000255207, VPS37C, TMEM179B, AP001160.3, SLC22A10, SLC25A45, TMEM126B, PICALM, ENSG00000250519, AASDHPPT, KBTBD3, ATM,
DPAGT1, JHY, SCNN1A, DUSP16, ATF7IP, REP15, ETFBKMT, GXYLT1, TUBA1B, ENSG00000258017, CBX5, HNRNPA1, ENSG00000289154, CDK2, PMEL, AC025162.1, STAT6, OS9, TSPAN8, AC091214.1, TMTC2, LTA4H, CFAP54, ERP29, HNF1A-AS1,
ZCCHC8, AC127002.2, SMAD9, NAA16, INTS6-AS1, RPS4XP16, FBXL3, MYCBP2-AS1, MBNL2, KHNYN, CBLN3, LINC01551, G2E3, PPP2R5E, ZBTB25, ZBTB1, MIR5694, ADAM21, SYNJ2BP, SYNJ2BP-COX16, IRF2BPL, AC007686.3, ENSG00000175779, LOC124903478, RNU6-90P,
RNF111, SMAD3-AS1, AC012291.2, AC012409.1, ZNF213, ZNF213-AS1, CDIP1, MRTFB, AC096996.3, LINC02168, ZFP90, CFDP1, AC009163.7, ARRB2, AC129492.2, MIR4521, SPAG5, ENSG00000227543, AC022706.1, SLFN12, ENSG00000289729, NFE2L1-DT, AC005921.2, AC005920.1, AC015845.2,
SLC25A19, AC145207.6, LOC124904242, TRAPPC8, MAPRE2, SMAD7, VMAC, ILF3-DT, ELL, ZNF181, AC020910.5, LMTK3, ZNF615, ZSCAN5A-AS1, XPO1, ENSG00000226756, TEX261, ENSG00000258881, NMI, RAPGEF4, CHRNA1, AC005540.1, NIF3L1, PPIL3, CFLAR,
ENSG00000233143, IRS1, AC010735.2, HDAC4, SMOX, AL161938.1, TTLL9, RNU6ATAC38P, ZMYND8, VAPB, CDH26, AL357033.3, AP001596.1, ENSG00000230212, CBR3, MAFF, NDUFA6-DT, SETD5, PPARG, ENSG00000290046, MIR1226, DAG1, TWF2-DT, TWF2, TASOR,
LINC00870, CEP70, DHX36, AC026353.1, STIM2, STIM2-AS1, EXOC1-AS1, CRACD, ANKRD17, TIGD2, AC105445.1, CISD2, ENSG00000288785, TLL1, ENSG00000271538, CASP3, SORBS2, AC027335.1, MIR4637, CCDC125, ARRDC3-AS1, LOC105379104, ENSG00000249494, SLC26A2, AC008443.9,
LINC00240, NUDT3, CCND3, TNFRSF21, RTN4IP1, QRSL1, TUBE1, FAM229B, MIR3939, PSMB1, TAX1BP1, AC005008.2, EIF4EP4, TMEM243, ENSG00000226965, ING3, FEZF1, FEZF1-AS1, TSPAN33, AHCYL2, DENND2A, OR2F2, ENSG00000253257, SORBS3, UBXN8,
RNF122, PKIA-AS1, RRM2B, KLHL38, KANK1, AL133410.1, SLC35D2, ZER1, CLCN4, KDM6A, TMEM51, TMEM51-AS1, SYDE2, GTF2B, AL589990.1, ENSG00000225650, CSDE1, SELENBP1, OR10J6P, F11R, RC3H1, RC3H1-DT, GLRX2, TMEM183A, COQ8A,
ENSG00000289114, EXO1, ENSG00000288723, AL359546.1, ENSG00000289412, ARHGAP12, PARD3, ZNF487, PHYHIPL, MYPN, SLC25A16, PANK1, SLC25A28, ENSG00000260475, RNU6-839P, GRK5, ANO3, BBOX1, STX5, STX5-DT, ENSG00000289259, MRPL11, MMP10, CASP4, ERC1,
LINC02387, HDAC7, RACGAP1, SMARCD1, MBD6, DDIT3, CNOT2, PRANCR, AC090016.1, ELK3, APAF1, TCP11L2, STARD13, ENSG00000287477, AL442128.2, F7, CCNB1IP1, TRAV2, ENSG00000280129, AL133304.1, DORIP1, ENSG00000258633, ENSG00000258537, AL365295.1, DAAM1,
ENSG00000261242, MAX, ENSG00000280073, RGS6, ENSG00000239544, ENSG00000289340, ZBTB42, TEDC1, TMEM87A, GANC, CCNDBP1, AC068724.1, RPS13P8, AC103740.2, CIAO2A, SMAD6, BBS4, HIGD2B, ADPGK, NHERF2, IFT38, SEC14L5, ENSG00000262097, PRRT2, ENSG00000238045,
ENSG00000280893, ENSG00000288753, NFATC3, ENSG00000260156, CRISPLD2, DEF8, DBNDD1, CRK, AKAP10, RPL23A, LOC101927018, TMEM106A, NFE2L1, AC005828.4, EEF1DP7, HELZ, ENSG00000266473, CPSF4L, GRB2, CLUL1, AP000864.1, ENSG00000265257, ENSG00000288939, AP006219.2, TPGS1,
ENSG00000266933, ENSG00000288906, TLE2, CCNE1, LSR, ZNF790, HNRNPUL1, GIPR, ASXL2, RN7SL51P, CEP68, LINC02245, ENSG00000283586, RNU2-63P, LOC105374852, ENSG00000224967, MCM6, HNMT, SCN7A, UBE2E3, NUP35, STAT1, GTF3C3, ENSG00000244301, AC007879.2,
CYP27A1, LINC01807, ENSG00000283451, AC114812.2, AL133396.2, KIZ, RPN2, AL162458.1, SLC9A8, TFF3, RPL3, SNORD43, ENSG00000229999, ACO2, SREBF2, NDUFA6, SELENOO, TRABD-AS1, TUBGCP6, ENSG00000288871, ANKRD28, NKIRAS1, QRICH1, ENSG00000290315, ERC2-IT1,
SLC25A26, PROS1, NME9, ENSG00000289524, LINC00886, AC112770.1, RNU6-547P, LSG1, FAM43A, APOD, UBXN7, TRMT44, MED28, MED28-DT, LCORL, N4BP2, RBM47, ENSG00000289241, FGF5, SEC31A, THAP9, THAP9-AS1, AC019131.2, ENSG00000243280, TRIM2,
AC079349.1, FBXO8, CEP44, CDKN2AIP, ENSG00000271980, DNAH5, BASP1, BASP1-AS1, GPX8, IL6ST, IL6ST-DT, ENSG00000242602, ENSG00000254170, MEF2C, RIOK2, MACIR, LOC124901048, DMXL1, SNX24, RPS13P6, ATOX1, INSYN2B, ENSG00000289170, ENSG00000280139, ZFP62,
H2AC8, BTN3A3, ABCF1, ENSG00000290047, HSPA1B, ENSG00000289829, LEMD2, ZFAND3-DT, EEF1A1, ENSG00000229862, FAXC, PNISR, ENSG00000228506, ASCC3, ENSG00000260000, RNU6-1106P, LAMA4, LOC124901497, AKAP7, SLC2A12, MAP7, AL033504.1, LFNG, USP42, COXFA4,
AC007029.1, TAX1BP1-AS1, GLI3, METTL27, RSBN1L, APTR, PHTF2, DBF4, SLC25A40, ENSG00000280440, PDK4, SERPINE1, IFRD1, CSPP1, RPL7, VIRMA, VIRMA-DT, OXR1, AC090753.1, NDRG1, ENSG00000280326, HSF1, DGAT1, AL157937.1, SPTLC1,
ZBTB34, LOC124902301, KDM5C, PHF8, SLC25A53, ENSG00000226396, NR0B2, AL353622.2, SNORA73A, SNORA73B, PPIH, LINC01767, FYB2, GBP1, DPYD-AS2, BOLA1, MRPS21, RN7SL600P, HAPLN2, ENSG00000232296, CTSBP1, LINC01348, RBM34, ZBTB18, RN7SL148P,
ENSG00000215409, DEPP1, DKK1, PRKG1-AS1, RPL21P92, ENSG00000232342, ATAD1, GBF1, C10orf95-AS1, HABP2, ATE1, TACC2, AL731577.1, ZNF195, CYP2R1, SOX6, NAV2-AS3, TRIM44, SLC43A1, CCDC86, RPS2P37, RTN3, AP003059.2, ARHGAP42, POGLUT3,
DIXDC1, TIRAP-AS1, MLF2, GABARAPL1, GPR19, AC022364.1, TMEM117, HOXC9, HOXC-AS1, DGKA, CTDSP2, CLLU1, ENSG00000266923, AC073575.2, PSMD9, ENSG00000256950, AC069503.4, SNORA49, TRPC4, ENSG00000289852, PNP, MIR4503, L2HGDH, CHURC1-FNTB, CHURC1,
RPL21P8, ENSG00000258957, ENSG00000258689, RBM25, ABCD4, AF111167.1, LINC02288, VIPAS39, ADSS1, ENSG00000137843, ENSG00000251161, SLC30A4, AC018926.1, POLR2M, ENSG00000288745, PARP16, ENSG00000272888, AC012409.4, LOC124903567, GSPT1, YPEL3, YPEL3-DT, ENSG00000245694, MMP2, CX3CL1,
ENSG00000288854, LINC01572, MPHOSPH6, ENSG00000261029, ENSG00000287351, DRC4, NLRP1, NDEL1, USP22, KSR1, SNORD42B, COPRS, RHOT1, TAF15, AC015849.2, PRR15L, TACO1, DDX5, ENSG00000264057, LOC105274304, SNHG20, CYTH1, RAB40B, ENSG00000289945, AP001178.3,
CEP192, ENSG00000266969, GATA6, GATA6-AS1, TTC39C, ATP5F1A, HAUS1, ENSG00000266997, SMAD4, ENSG00000289868, CCDC68, KDSR, KDSR-DT, CCDC102B, DOK6, AC015819.2, ENSG00000276397, ENSG00000267530, LOC101928450, ICAM3, RAVER1, AC114271.1, ENSG00000269693, AKAP8L, ABHD8,
RPL18A, AC008738.1, ENSG00000289378, ZNF575, ENSG00000279407, SELENOW, SACK1E, AP2A1, ZNF329, SH3YL1, LINC01871, ID2-AS1, DTNB, SLC5A6, ATRAID, EHBP1, MEIS1, FABP1, EIF2AK3, EIF2AK3-DT, TSGA10, LIPT1, ENSG00000273155, BCL2L11, DARS1,
DARS1-AS1, LINC01931, COBLL1, ENSG00000213148, NFE2L2, PMS1, HECW2-AS1, HECW2, SPATS2L, CFLAR-AS1, ENSG00000227946, IKZF2, SERPINE2, SP110, ANKMY1, LOC105372564, AL121583.1, AHCY, MAP3K7CL, RCAN1, SH3BGR, C2CD2, LSS, MYH9, ENSG00000287236,
SMC1B, RIBC2, PDCD6IP, PDCD6IP-DT, AC099332.1, ENSG00000232455, CCDC66, GXYLT2, ST3GAL6, ENSG00000239445, ENSG00000184220, ENSG00000240766, ABTB1, ANAPC13, MSL2, AC117383.1, PLOD2, PLSCR1, AC080013.3, MECOM, TTC14, TTC14-DT, TP63, PPP1R2, AC069213.1,
MXD4, SMIM14, SMIM14-DT, LRRC66, PRKG2, PPM1K, PPM1K-DT, NFKB1, CMBL, AC026785.3, LOC124900637, SLC38A9, ENSG00000247993, ARSB, LUCAT1, AC099509.2, REEP5, COMMD10, ENSG00000271918, SNCAIP-AS3, GRAMD2B, LINC02863, GMDS-DT, ENSG00000234816, H2BC3,
ENSG00000291338, HCG20, RNY4P10, SLC39A7, RXRB, BLTP3A, BACH2, ENSG00000260271, FBXL4, LINC02532, BEND3, ENSG00000287044, ENSG00000289198, MARCKS, SMLR1, AL135902.2, ENSG00000234147, SYNE1-AS1, LPAL2, MAP3K4-AS1, LOC107986669, GPR146, MIR4648, ETV1, PLEKHA8,
TRGV9, GRB10, CCDC146, ENSG00000214439, ENSG00000291121, SEMA3E, ENSG00000105793, ENSG00000224415, ENSG00000270997, AGAP3, ENSG00000254064, DUSP4, ENSG00000285601, CA8, ENSG00000253320, RAD21, RAD21-AS1, DEPTOR, ZHX1, ENSG00000253227, MROH1, AL161725.2, PDCD1LG2, AL451137.2, IFT74,
NOL6, PABIR1, ENSG00000285907, ZNF169, LPAR1, ATP6V1G1, MIR3960, MIR2861, ST6GALNAC6, PTPA, NTMT1, PRRT1B, RNU6ATAC, WDR45, ENSG00000288053, MAGED1, IGBP1, ZDHHC9, MBNL3, UTY, ACOT7, ENSG00000228750, RNU7-200P, STMN1, WDTC1,
RN7SL559P, TAF12, AC092265.1, AL136115.2, RBBP4, TSLIG1, PSMB2, LOC107984948, STIL, SCP2, GLIS1, MRPL37, CYB5R5, ENSG00000286429, LAMTOR5-AS1, ATP1A1-AS1, RNU6-1309P, POGZ, RPL34P5, TAGLN2, OLFML2B, FMO6P, VAMP4, LINC01353, RNU5A-8P,
LINC02608, WDR26, ENSG00000289055, TFB2M, CNST, ENSG00000238266, LINC00706, ENSG00000285845, RNU6-306P, MAP3K8, AL590068.1, AC069547.2, FAM13C, ANXA7, ENSG00000221042, DNMBP-AS1, STN1, EIF3A, ENSG00000289126, PLEKHA1, ENSG00000279982, TUBGCP2, ZNF511, EPS8L2, ENSG00000289518,
MICAL2, BMAL1, MIR3973, AMBRA1, MADD-AS1, PTPMT1, CNOT12, NXF1, SNX15, SPTBN2, ENSG00000260877, CTTN, ENSG00000246889, ENSG00000279836, SLC36A4, MRE11, ANKRD49, MMP1, ZC3H12C, DRC12, ENSG00000289223, PTMS, EMP1, YAF2, PPHLN1,
LOC124902923, LMBR1L, CD63, RAB5B, R3HDM2, RPL21P18, PTPRB, BBS10, SLC6A15, PLEKHG7, ENSG00000257345, IKBIP, AL139383.1, DGKH, LCP1, LPAR6, ATP7B, THSD1, LINC01038, TRAV13-2, RPS29, MAX-AS1, ENSG00000258813, AC005520.5, HISLA,
ENSG00000276107, BLOC1S6, ENSG00000260170, LOC124900354, AAGAB, IQCH, NEO1, AC090181.2, ST20-MTHFS, ENSG00000288604, ENSG00000261549, ENSG00000289200, ARRDC4, TBC1D10B, PSME3IP1, PSKH1, SMPD3, AC099521.3, WWP2, SNORD71, IST1, URAHP, RNU11-2P, LINC00670, PMP22,
AC004702.1, AC087393.2, MYO1D, PLXDC1, GRB7, KRTAP4-4, ENSG00000248807, DLX4, ANKRD40, SPAG9, BRIP1, ENSG00000288605, GPRC5C, TBC1D16, MTCL1, GACAT2, GNAL, ZNF397, ENSG00000280365, ENSG00000267325, ENSG00000224367, PMAIP1, BCL2, CTDP1, CTDP1-DT,
AC068473.5, TMEM259, RNU6-2, SPC24, ZNF627, ZNF763, ZNF709, ENSG00000269755, WDR83OS, ENSG00000269590, RFX1, AC022098.4, ZFP30, ZNF546, CCNP, ERCC1, OPA3, ACP4, ZNF614, ZNF579, EIF2AK2, SLC3A1, AC092567.1, UGP2, ENSG00000226819,
ATOH8, RFX8, RANBP2, AC017002.6, DBI, C2orf76, RBM43, CD302, AC009961.4, DPP4, ENSG00000237298, SLC39A10, WDR12, INO80D, CMKLR2, MIR375, CFAP65-AS1, CUL3, AC062015.1, RAB17, RAB17-DT, ASB1, KAT14, LOC284788, FRG1CP,
ENSG00000291100, EPB41L1, TTI1, RPRD1B, GNAS, SON, MORC3, AP000692.2, ADARB1, SSR4P1, MTMR3, MB, MPST, AL022315.1, ENSG00000278948, CRBN, ITPR1, ITPR1-DT, THRB, PLCD1, RPSA, AC099541.1, TRAK1, LRTM1, ARHGEF3,
SAMMSON, ENSG00000270562, LINC00877, CGGBP1, ENSG00000241529, LINC00901, ENSG00000274732, PARLP1, LOC105374088, ENSG00000289351, ACP3, ENSG00000251614, ENSG00000288700, RASA2, TM4SF1, TM4SF1-AS1, WWTR1, AC026316.2, FXR1, BCL6, ENSG00000289331, ENSG00000290021, ENSG00000229155, AC104656.1, RNA5SP160,
PDGFRA, CXCL2, ENSG00000289379, LIN54, ENSG00000284968, RNU6-112P, TET2, ELOVL6, BLTP1, ENSG00000289243, FGB, ENSG00000289520, ENSG00000251504, SUB1, SNORD72, MROH2B, NDUFS4, ENSG00000249069, POC5, MIR9-2, TMEM232, MARCHF3, ENSG00000287067, BRD8, AC113361.1,
SLU7, ENSG00000278965, DSP-AS1, ENSG00000285219, MAK, MRS2, KIAA0319, H2AC7, H2BC7, ENSG00000282988, H2BC12, ZSCAN31, NRM, BRD2, PPP2R5D, PPP2R5D-DT, LOC100505985, MYO6, ENSG00000235357, TPBG, ENSG00000286875, LINC00222, ENSG00000228624, ASF1A, FAM184A,
SASH1, LOC124901426, ENSG00000275419, ARID1B, PACRG-AS1, LINC02889, RAPGEF5, PDE1C, LOC124901619, TNS3, AC074024.1, RUNDC3B, AC007566.1, BET1, SRPK2, ENSG00000243193, STMP1, LUC7L2, BRAF, TRBV14, ENSG00000289052, RBM33, PRAG1, MTUS1, PSD3-AS1,
PPP2R2A, MIR3622B, MIR3622A, RPL36AP32, AC064807.2, RP1, PSIP1, CCDC107, RMRP, AL355607.1, PGAP4, RN7SL430P, WHRN, PSMD5, ENSG00000224988, ENSG00000169084, ZBED1, PRDX4, SPIN4, MAGT1, MID2, RTL9, AL031848.2, KIF1B, RNU6-37P,
EIF4G3, LINC00339, ENSG00000289694, CDC42, PAFAH2, NUDC, IFI6, SFPQ, STK40, ENSG00000284623, MACF1, LOC124900439, ENSG00000279778, ALG14, LINC02607, LAMTOR5, RNVU1-2A, FMO5, THBS3-AS1, RIT1, ENSG00000228917, ENSG00000230739, RGS4, LRRC52-AS1, AL139142.1,
AL137796.1, SNORA63, AL353708.3, IVNS1ABP, ZC3H11A, ZBED6, C4BPA, ENSG00000203706, ENSG00000229016, TGFB2, ENSG00000232480, H3-3A, AL358176.4, RPL7AP82, ZNF670-ZNF695, ZNF670, ENSG00000288922, UPF2, ENKUR, AL353796.2, ZNF33B, LOC105378268, TFAM, BICC1, ENSG00000233643,
HK1, PCBD1, AC018511.5, DYDC2, LIPA, IFIT5, RBP4, LINC03191, GSTO1, SMC3, SEC23IP, ENSG00000289280, AL731577.2, C10orf90, AL162274.1, SWAP70, ENSG00000290083, FAR1, ENSG00000255254, AL135934.1, UBE2L6, ENSG00000280010, FAM111A, TUT1, ENSG00000255508,
BSCL2, KLC2, LOC124902694, LOC100421622, NARS2, ANKRD42, FZD4, FZD4-DT, YAP1, ENSG00000276521, TRPC6P5, MIR100HG, ING4, AC125494.1, ENSG00000277705, PIK3C2G, AC022509.3, KIF21A, LIMA1, ITGB7, RDH5, LRP1, LINC02454, AC020656.2, NAV3,
AC007513.1, AC078929.1, MVK, MMAB, SNRNP35, MIPEPP3, LOC101928764, ENSG00000275294, CKAP2, CKAP2-DT, LMO7, OBI1, MIR17HG, CLDN10, TEX30, LINC00460, HNRNPC, ENSG00000258887, SPTSSA, PAX9, RN7SL2, AL627171.1, ENSG00000282885, VCPKMT, PSMA3-AS1,
ACTN1, ENSG00000259020, BTBD7, SCG5-AS1, FMN1, ENSG00000231409, ZNF770, ANP32AP1, LOC105376713, MGA, CDAN1, CATSPER2P1, CEP152, ENSG00000259700, ENSG00000289025, RNU5A-1, AC011939.2, MAP2K5, ENSG00000260657, AC009269.3, ZSCAN2, CHD2, PAM16, ENSG00000280400, AC135048.2,
LRRC36, RNU6-208P, ATP1B2, ENSG00000291090, SPECC1, VTN, SUPT6H, SDF2, UTP6, CDK12, ORMDL3, AC103703.1, CLTC, AC091271.1, AC005972.3, AC015923.1, CEP112, ABCA6, MAP2K6, CCDC40, ENSG00000279744, LOC105371956, ENSG00000266397, ENSG00000266955, RNF125,
ENSG00000263917, ZNF24, AC091151.5, C18orf54, RNU6-742P, AC104365.3, CHAF1A, MIR7-3HG, PLIN3, ENSG00000284490, ZNF414, FBXL12, KEAP1, YJU2B, KLF2-DT, ECH1, ZNF227, ENSG00000269014, IL4I1, ATF5, NUP62, LENG8, ZNF547, TRAPPC2B, ENSG00000268133,
ZNF587B, ERVK3-1, ENSG00000235911, TP53I3, ZNF513, IFT172, CAPN13, STRN, SULT6B1, ENSG00000271536, M1AP, MAP3K2, LINC01920, ACVR1, CSRNP3, METAP1D, DLX1, LINC01305, CIRSR, SCRN3, ENSG00000279160, AC074286.1, CASP10, MPP4, ENSG00000288732,
TTLL4, AC122134.1, LOC102606466, AL133331.1, OVOL2, LINC00261, ABHD12, GINS1, SNORA60, SNORA71E, ZHX3, STK4, PMEPA1, NKILA, RNGTTP1, ENSG00000289445, RIPK4, ENSG00000289513, ENSG00000237864, AC007666.2, TXNRD2, RNU6-331P, VGLL4, LOC105377035, ENSG00000273356
